Organism: Macaca mulatta
Source: Gene Ontology annotations
Aspect: cellular component
Evidence codes: IBA biological aspect of ancestor; IEA electronic annotation

Genes annotated directly (1):
- IL18BP (interleukin 18 binding protein): part of, IBA; IEA

Genes annotated directly: part of, IEA (5):
IL18, IL22, IL22RA2, TNFRSF6B, TNFSF14

GO term: decoy receptor complex
A receptor complex that recognizes, binds and sequesters a specific receptor ligand to prevent it from binding to its regular receptor. May be soluble or membrane bound.
Identifier: GO:0140368
Parent terms: is a signaling receptor complex
